Organism: Gallus gallus
Source: miEAA, miRBase Seed family mature

microRNAs (1):
gga-miR-7442-3p

microRNA set: CUGCUUC
